Cell type: Effector memory CD4+ T cell, Airway
Species: Homo sapiens
Database: CellMarker 2.0
Cell Ontology: CL:0000905
Papers: Longitudinal profiling of respiratory and systemic immune responses reveals myeloid cell-driven lung inflammation in severe COVID-19. Immunity 2021 (PMID 33765436)
Tissue: Airway
Condition: normal

Marker genes (7):
- CD28 (CD28 molecule): experiment (PMID 33765436)
- CD4 (CD4 molecule): experiment (PMID 33765436)
- CXCR5 (C-X-C motif chemokine receptor 5): experiment (PMID 33765436)
- FAS (Fas cell surface death receptor): reported as CD95; experiment (PMID 33765436)
- FOXP3 (forkhead box P3): experiment (PMID 33765436)
- IL2RA (interleukin 2 receptor subunit alpha): reported as CD25; experiment (PMID 33765436)
- IL7R (interleukin 7 receptor): reported as CD127; experiment (PMID 33765436)
